CREB3 (cAMP responsive element binding protein 3)
Homo sapiens, GTRD 20.06

Method: at least one ChIP-seq meta-cluster of the factor in the promoter, -1000 to +100 bp from the transcription start site

Bound genes (569):
LNCATV, ANKRD13D, ENSG00000280607, XIST, IFTAP, IFI27, ZFYVE27, SHLD1, GARIN5A, GTF2IRD1, MYL4, TMED1, GSDMC, NELFA, PCBP1-AS1, ZNF8, RNU6-761P, CDC16, SIGLEC6, ORMDL3, EHD4, GNL3L, PPT1, ENSG00000253603, PYCR1,
RBM14, SLC30A5, HOXB2, MTF2, SLC25A6, ENSG00000227706, AL672277.1, PGP, DNAJA2, SEC14L1, RPS20, CMTM3, EZR, CALM3, SGTA, TPGS1, TMEM165, ENSG00000244009, GDAP1, NSUN4, HM13, PCCB, STX5-DT, LL0XNC01-250H12.3, RNU5F-1,
LINC02608, MGME1, CPNE2, SH2D6, CHRNB1, RIN3, HADHBP1, PANK4, TMEM9, ENSG00000124224, TSSK3, LOC124904642, AKT2, SUCLG1, NSMCE1-DT, USF1, CFAP96, WDPCP, ENSG00000259899, ENSG00000272762, ENOPH1, HNRNPC, PMS2CL, OSTM1, SMIM20,
ENSG00000248884, USP32, AL109945.1, ZNF688, CGGBP1, ZNF821, MACROH2A1, PPP1R3D, MIR7-3HG, SNAP25-AS1, PCBP4, HACD2, AC012065.1, RFC1, PPFIA4, SLC39A3, ENSG00000271220, CLPB, CTSF, FKBP2, U47924.1, CHD4, F2RL3, NUDT18, AC068473.5,
AC138512.1, ENSG00000264057, IKBIP, KHSRP, SH3BP5L, CCNI, RGS20, ENSG00000254275, NAIF1, ZNF805, PPID, MTX3, CEP95, ADCK2, ADGRV1, RNU1-108P, PCMT1, ATF7IP2, COL4A2, HSF2BP, GPR158, ENSG00000277142, AC093503.1, ZMYND8, ZNF175,
DIAPH1, SPATS2, AP1G1, RHNO1, NAPEPLD, TMEM11, ENSG00000186152, NR3C1, BTF3, DYNLT4, SCYL3, ENSG00000166272, TMEM181, CRYBG2, LDHA, CDH23, DDR1, UBE2D2, SNX9, SLC8B1, ZNF649, LINC01257, MAK16, CAPN15, AC005523.1,
TULP2, ASAP3, LRRC61, USP9X, KAT6A, CCAR1, Z82244.2, NFIA-AS1, STRIP1, FEM1A, STX5, FYN, DNA2, TM9SF4, WIPF1, ARID4A, NELFE, RPS14, LOC105379327, MAGOH, CHEK1, RBL1, MR1, C2CD2L, NAGLU,
NFE2L2, SSC4D, MEF2C, RNU6-951P, MEF2C-AS1, C1orf174, TSLIG1, DOLPP1, OR8F1P, C1orf74, DPAGT1, ENSG00000261304, LOC105374943, CCDC136, PCID2, ZNF79, P4HB, RMI2, MLST8, CCZ1P1, MIR7-3, VTI1B, RALGDS, SUGT1P1, BARHL1,
ANKZF1, NADK2, VARS2, ZCCHC7, TASOR2, UBE3C, PPIH, RNF213-AS1, Y_RNA, TARBP1, AC103952.1, AHI1, CCDC137, THUMPD3, AP000547.3, AMBRA1, SNHG20, LAMTOR1, CXXC1, GLB1L2, OPLAH, UBE2B, SPG11, ENSG00000229282, ENSG00000223508,
PIGL, RNU6-1227P, BCAS2, RHPN2, CA12, CSNK1E, FAM81B, AGPS-DT, AC007491.1, SAMD9L, PDE4A, AL080313.1, AGPS, AC090844.2, NINJ2, LOC101929566, MKS1, SNORD3J, TMEM14B, BTBD19, ENSG00000267001, MDH1, REXO4, NDC1, VILL,
TARBP2, SCGN, PLEKHF2, LHFPL4, PRXL2B, SH3GLB1, TULP3, ENSG00000236617, TPTEP1, PABPN1, CTCFL, RBAK-RBAKDN, ENSG00000239523, LOC101927377, PREPL, AL133467.2, NOSIP, LYN, PRPSAP1, SSBP4, CLPX, SURF6, LEMD2, ZNF596, AC009133.2,
TRNAU1AP, EIF1AD, HNRNPA0, SHROOM1, TTC33, ENSG00000257512, NUMA1, ABHD14B, AC002310.2, PTOV1, IFT74, TIMM50, NPRL3, MAG, VASP, FUZ, LRRC41, ENSG00000257065, CNDP2, PCSK6, ENSG00000225513, KLHL27, TRIP6, MAZ, IQCK,
MED25, ENSG00000224063, CTDP1-DT, ENSG00000279940, APAF1, IL5RA, CCDC88A, MTMR9, MAPK8IP2, ENSG00000232104, ANKRD13A, RBAK, ACBD5, KIF2C, LDAH, IMPACT, CDCA3, ZNF561, TOR3A, LINC03016, LINC01732, ARMCX6, RAD9B, SYNGR3, DHX40,
ENSG00000255568, HID1, SFT2D2, RRP1B, LRRC28, CCZ1B, ENSG00000257800, MYO15A, HES4, SKAP2, CYB5R4, AC004917.1, ABCA3, LOC124900530, ENSG00000255139, TKT, SNHG32, KCTD21-AS1, B3GNT5, PLAA, ENSG00000253981, C11orf21, ENSG00000225398, AC112907.1, EFCAB14,
REEP3, OSBPL8, C3orf38, SEC24C, C1orf159, DNAJA2-DT, HTR5A, ENSG00000272994, CHMP3, BAZ2B-AS1, LOC105369167, ENDOV, RNA5SP60, RENBP, ALDH5A1, MIR3124, ENSG00000174840, ENSG00000269546, SPHK1, EOGT, THBS4, RNA5SP478, EGOT, CARD8, ABCA5,
DIAPH1-AS1, SNORD48, CTDP1, AC004908.2, ZNF484, RFX3, GLTC1, FBXL19, LINC00885, SLC35D4, ANKS6, MAN1C1, TPRKB, ZNF524, FCSK, ATG9A, OAZ1, CHFR, SNORD54, UBR3, UQCRH, ISG15, EBLN3P, RBBP4, NIFKP7,
POGZ, CCAR2, PEDS1-UBE2V1, LOC105376944, LEPROTL1, UBA5, SVOP, VMP1, MIR4766, AC104365.2, VPS29, AP3B2, SNX5, CHD2, RFX1, PTBP1, UFSP2, PSME2P3, RPL10P7, UTP11, BANF1, ZNF561-AS1, H3-3B, ENSG00000254829, PHF8,
CPEB4, LINC01347, ZNF280D, CCDC112, AC092916.1, FBXW11, ENSG00000273734, AC023509.3, TMEM11-DT, FNBP4, IKBKB-DT, EGLN2, TYW2, PRICKLE3, TBX6, BOD1, KCNAB1, MLXIP, MED24, TCERG1, HOXB-AS1, MAGOH-DT, GTF2H4, PCK1, RNU6-194P,
ENSG00000283208, DDX23, UBE2O, SAXO5, ARFGAP3, PEDS1, BCAT1, MRPS21, BMAL1, ST3GAL2, ASPSCR1, GAREM2, OSBP, GLRA1, METTL3, ENSG00000229273, EIF3B, ENSG00000169084, PKN1, POLR2J3-UPK3BL2, WSB1, CAMKMT, SUSD1, SDHAP2, AL034548.1,
RPF1, ACACA, BRWD1, ZFYVE1, SLMAP, IFI16, ZFP37, RFC4, ENTPD1-AS1, SNX12, JMJD6, SYF2, HNRNPDL, ZNF644, AC084781.2, FTH1, ENSG00000283299, NEUROD4, CUL4A, DHX58, TRNT1, ENSG00000260498, ENSG00000266929, NBPF11, COPS6,
NBPF12, PIGZ, SLC34A1, TBCD, PEMT, KAT5, ARMH4, WDR73, ERI1, C19orf38, ANKRD65, ZNF747-DT, TASOR, GABPB2, BAIAP2, FKBP5, CAST, NUDCD3, PSMA3-AS1, STAP2, LINC02985, RPS27, LINC01215, CUL5, TPH2,
BANCR, CLN5, STXBP5-AS1, SFXN3, GNG4, SEL1L3, CALCOCO1, AC005828.4, NADK, PRKACA, ASPH, UBALD2, ZNF8-ERVK3-1, NTPCR, ACTR3C, SCAND3, SPTLC1, ABHD14A-ACY1, ABCA17P, RNVU1-15, ZSCAN31, FIZ1, SLC71A3P, MBNL1-AS1, ZNF280C,
NDUFS8, WDSUB1, CARD8-AS1, MPND, TTC23, CCDC124, GTF2A1, PKD1L2, LSM10, VDAC2, PPP5D1P, TSLIG2, MIER1, EMC10, MAML3, NOD2, MRPL3, SKIC2, CIMIP6
